GO term: negative regulation of MHC class II biosynthetic process
Species: Homo sapiens
Database: Gene Ontology annotations
Description: Any process that stops, prevents, or reduces the frequency, rate or extent of the chemical reactions and pathways resulting in the formation of MHC class II.
Identifier: GO:0045347
Synonyms: down regulation of MHC class II biosynthetic process; down-regulation of MHC class II biosynthetic process; downregulation of MHC class II biosynthetic process; negative regulation of major histocompatibility complex class II biosynthesis; negative regulation of major histocompatibility complex class II biosynthetic process; negative regulation of MHC class II anabolism
Parent terms: is a negative regulation of macromolecule biosynthetic process; is a regulation of MHC class II biosynthetic process
Regulates: negatively regulates MHC class II biosynthetic process
Aspect: biological process
Evidence codes: IDA direct assay; IEA electronic annotation; IMP mutant phenotype; TAS traceable author statement

Genes annotated directly (4):
- IL10 (interleukin 10): involved in, TAS PMID:11244051; IDA PMID:1940799
- PF4 (platelet factor 4): involved in, IDA PMID:10666185
- SPI1 (Spi-1 proto-oncogene): involved in, IEA
- TAF7 (TATA-box binding protein associated factor 7): involved in, IMP PMID:20937824
